guanyl-nucleotide exchange factor complex
Canis lupus familiaris, Gene Ontology annotations

A protein complex that stimulates the exchange of guanyl nucleotides associated with a GTPase.

Identifier: GO:0032045
Parent terms: is a intracellular protein-containing complex
Child terms with annotated genes: eukaryotic translation initiation factor 2B complex (6); Ric1-Rgp1 guanyl-nucleotide exchange factor complex (2); Mon1-Ccz1 complex (4); Ragulator complex (8)
Aspect: cellular component
Evidence codes: IBA biological aspect of ancestor; IEA electronic annotation

Genes annotated directly (2):
- KNDC1 (kinase non-catalytic C-lobe domain containing 1): part of, IBA; IEA
- SMCR8 (SMCR8-C9orf72 complex subunit): part of, IBA; IEA

Genes annotated directly: part of, IEA (5):
- RAP1A (RAP1A, member of RAS oncogene family)
- A0A8I3P779
- C9orf72 (C9orf72-SMCR8 complex subunit)
- ELMO1 (engulfment and cell motility 1)
- EIF2B3 (eukaryotic translation initiation factor 2B subunit gamma)

Further genes annotated to more specific terms (18):
- SLC38A9 (solute carrier family 38 member 9)
- A0A8I3PBX9
- LOC102156380 (ragulator complex protein LAMTOR5-like)
- EIF2B2 (eukaryotic translation initiation factor 2B subunit beta)
- EIF2B4 (eukaryotic translation initiation factor 2B subunit delta)
- LAMTOR4 (late endosomal/lysosomal adaptor, MAPK and MTOR activator 4)
- MON1A (MON1 homolog A, secretory trafficking associated)
- RGP1 (RGP1 homolog, RAB6A GEF complex partner 1)
- LAMTOR5 (late endosomal/lysosomal adaptor, MAPK and MTOR activator 5)
- A0A8I3RXC8
- RMC1 (regulator of MON1-CCZ1)
- EIF2B1 (eukaryotic translation initiation factor 2B subunit alpha)
- RIC1 (RIC1 homolog, RAB6A GEF complex partner 1)
- LAMTOR1 (late endosomal/lysosomal adaptor, MAPK and MTOR activator 1)
- MON1B (MON1 homolog B, secretory trafficking associated)
- LAMTOR3 (late endosomal/lysosomal adaptor, MAPK and MTOR activator 3)
- CCZ1 (CCZ1 vacuolar protein trafficking and biogenesis associated)
- EIF2B5 (eukaryotic translation initiation factor 2B subunit epsilon)
